Organism: Homo sapiens
Source: miEAA, miRTarBase mature

microRNAs (5):
- hsa-miR-1-3p
- hsa-miR-124-3p
- hsa-miR-150-5p
- hsa-miR-222-3p
- hsa-miR-30a-5p

microRNA set: CAST
